Organism: Mus musculus
Source: CellMarker 2.0
Tissue: Brain
Condition: normal

Marker genes (4):
- Gp1bb (glycoprotein Ib, beta polypeptide): experiment (PMID 34949812)
- Itga2b (integrin alpha 2b): experiment (PMID 34949812)
- Pf4 (platelet factor 4): experiment (PMID 34949812)
- Ppbp (pro-platelet basic protein): experiment (PMID 34949812)

Cell type: Megakaryocyte progenitor cell, Brain
Cell Ontology: CL:0000553
Papers: Benchmarking atlas-level data integration in single-cell genomics. Nature methods 2021 (PMID 34949812)
